Gene set: PMC4467679-12967 2015 546 MOESM3 ESM.csv--CSNK1D CSNK1D
Species: Homo sapiens
Database: Enrichr library Rummagene kinases
Study: PMC4467679
Set type: gene sets mined from supplementary tables of open-access papers
Resource: https://rummagene.com/

Genes (268):
ADGRL1, AKT3, AP1S2, AP2A2, AQP3, ARFGAP3, ARPC5, ASAP2, ATPAF2, BARD1, BCL2L2, BRD4, CACNB2, CALM3, CCL11, CCL13, CCL7, CCL8, CCNT1, CD47, CD8B, CD8B2, CD9, CDC25B, CDC25C,
CDC7, CDKL1, CDKN2AIP, CEND1, CHD1, CLINT1, COG5, COPS8, COQ6, CPAP, CREBZF, CRELD1, CRIP1, CRLF2, CXCL12, DAAM1, DDX54, DIAPH1, DST, DUSP3, DYNC1LI1, DYNLT1, E2F5, ECM1, EEF1G,
EIF3I, EIF4E, EIF4G2, ELK3, ELP5, EML4, EPHB3, EPHB6, EXOC5, EXOSC7, F2RL3, FAM131A, FASTKD5, FGF7, FNBP1, FSCN1, FTL, GABRB1, GABRR1, GADD45G, GAL3ST4, GFI1B, GIT1, GMCL1, GMCL2,
GRIA4, GSTO1, GTF2H4, GUCY1B1, HBA1, HBA2, HDLBP, HERC2, HES1, HIF1AN, HMGA2, HMMR, HMOX1, HMOX2, HNF4A, HNRNPAB, HNRNPU, HSPA5, HSPE1, HTR2B, IDUA, IFT20, INPP4A, INPPL1, INSR,
IRAK4, ITGA2, ITGB3, KCNJ1, KTN1, LRPAP1, LSM4, LTBR, LTK, LY9, LYPLA1, M6PR, MAN2B1, MAP1LC3B, MAP1LC3B2, MAPK12, MAPK13, MAPRE2, MASP1, MAST2, MCF2, MCM3AP, MED9, MELK, MFAP2,
MID2, MPIG6B, MPP1, MST1R, MUTYH, MYOZ3, NAPA, NCAM1, NCF4, NFATC3, NFKBIE, NFYA, NMD3, NMT2, NPAT, NRF1, NUMB, NUP98, NXT2, OCRL, OTC, PCBP4, PCSK7, PDCD4, PEX3,
PEX6, PI4KB, PICALM, PIK3R3, PKM, PLEKHB1, PLEKHF1, PLP1, PLXNB2, PMEPA1, PMM1, PNKP, POLR1B, POLR2L, POM121, POM121B, POM121C, PON1, PRAF2, PRCP, PRDX2, PRKAA2, PRKCSH, PRMT2, PROP1,
PROS1, PRTN3, PSMC1, PSMD4, PTGIR, PTPN2, PTPN22, PTPN9, RAB25, RABEPK, RANBP10, RASGRP2, RB1CC1, RBBP5, RCVRN, REPS2, RETREG2, RING1, RNF5, RO60, RSRC1, RUNX3, SAFB, SALL2, SARAF,
SARS2, SCAP, SCN5A, SDC2, SELL, SELPLG, SERPINA5, SFI1, SH3GLB1, SIX5, SKP2, SLC25A38, SMARCC2, SMS, SMYD3, SND1, SNX4, SOD2, SPSB1, SPTA1, SRPK2, SRSF9, STAMBP, STAR, STK3,
STMN2, SULT1E1, SYT1, SYT11, TAB2, TAF6, TAPBP, TBC1D17, TEK, TERF2, TFPT, TG, TGFBR3, TGM2, THNSL2, THRB, TIAM1, TIMELESS, TMED1, TNF, TNFRSF10A, TNFRSF10B, TNFRSF10C, TNFRSF10D, TOLLIP,
TOP1, TPR, TRAF1, TRAF3, TRIM33, TRIO, TTC27, TXLNA, UBOX5, USB1, VAMP8, VDR, VRK2, WFS1, WIPF1, WRN, ZBTB7A, ZNF277
